# CHEMBL2062937

Organism: Homo sapiens
Source: DSigDB
Evidence: kinase inhibitor profiling, Roche panel

Targets (9):
- ROCK1 (Rho associated coiled-coil containing protein kinase 1): Ki 1.25893 nM
- CDK5 (cyclin dependent kinase 5): Ki 10.0 nM
- PRKCQ (protein kinase C theta): Ki 7.94328 nM
- MELK (maternal embryonic leucine zipper kinase): Ki 3.16228 nM
- PKN2 (protein kinase N2): Ki 10.0 nM
- CDK9 (cyclin dependent kinase 9): Ki 5.01187 nM
- CDC7 (cell division cycle 7): Ki 0.316228 nM
- ROCK2 (Rho associated coiled-coil containing protein kinase 2): Ki 2.51189 nM
- CLK4 (CDC like kinase 4): Ki 2.51189 nM
